Organism: Homo sapiens
Source: miEAA, miRTarBase mature

microRNAs (1):
- hsa-miR-335-5p

microRNA set: TNIK
